# response to 2,3,7,8-tetrachlorodibenzodioxine

Organism: Rattus norvegicus
Source: Gene Ontology annotations
Aspect: biological process
Evidence codes: IDA direct assay; IEP expression pattern

Any process that results in a change in state or activity of a cell or an organism (in terms of movement, secretion, enzyme production, gene expression, etc.) as a result of a 2,3,7,8-tetrachlorodibenzodioxine stimulus.

Genes annotated directly (11):
- Abcg2 (ATP binding cassette subfamily G member 2): involved in, IEP PMID:22472606
- Avp (arginine vasopressin): involved in, IEP PMID:18824019
- Ctsl (cathepsin L): involved in, IEP PMID:18465118
- Cyp17a1 (cytochrome P450, family 17, subfamily a, polypeptide 1): involved in, IEP PMID:20059580
- Cyp19a1 (cytochrome P450, family 19, subfamily a, polypeptide 1): involved in, IEP PMID:20059580
- Cyp1a1 (cytochrome P450, family 1, subfamily a, polypeptide 1): involved in, IEP PMID:19373505
- F7 (coagulation factor VII): involved in, IEP PMID:10901669
- Foxj1 (forkhead box J1): involved in, IEP PMID:20059580
- Igf2 (insulin-like growth factor 2): involved in, IDA PMID:17407073
- Spp1 (secreted phosphoprotein 1): involved in, IDA PMID:16414014
- Tiparp (TCDD-inducible poly(ADP-ribose) polymerase): involved in, IEP PMID:24355419

Further genes annotated to more specific terms (4):
Ahr Lmnb1 Pde2a Slc46a3

Identifier: GO:1904612
Synonyms: response to dioxin; response to TCDD
Parent terms: is a response to chemical
Child terms with annotated genes: cellular response to 2,3,7,8-tetrachlorodibenzodioxine (4)
